Organism: Drosophila melanogaster
Source: Alliance of Genome Resources disease annotations
Evidence codes: IEA electronic annotation

Associated genes (1):
- Stacl (Stac-like): implicated via orthology, IEA based on STAC3 (Hsa), stac3 (Dre)

Disease: congenital myopathy 13
A congenital myopathy that is characterized by congenital weakness, arthrogryposis, cleft palate, ptosis, myopathic facies, short stature, kykphoscoliosis, talipes deformities and susceptibility to malignant hyperthermia provoked by anesthesia and that has material basis in homozygous mutation in the STAC3 gene on chromosome 12q13.
Identifier: DOID:0060346
Synonyms: Bailey-Bloch congenital myopathy; Baily-Bloch congenital myopathy; CMYO13; CMYP13; congenital myopathy cleft palate and malignant hyperthermia; congenital myopathy, with cleft palate and malignant hyperthermia
Parent terms: is a autosomal recessive disease; is a congenital myopathy; is a cleft palate; is a malignant hyperthermia
